KREMEN2 (Homo sapiens): relations recorded in curated interaction databases

KREMEN2 interacts with ALPP (BioGRID) [PMID 33961781]; APEX1 (BioGRID) [PMID 28986522]; BRICD5 (BioGRID) [PMID 33961781]; BTNL2 (BioGRID) [PMID 33961781]; CELA3A (BioGRID) [PMID 33961781]; CFC1 (BioGRID) [PMID 33961781]; CLEC2D (BioGRID) [PMID 33961781]; DKK1 (BioGRID) [PMID 33961781]; EDN3 (BioGRID) [PMID 33961781]; ELSPBP1 (BioGRID) [PMID 33961781]; FBXO6 (BioGRID) [PMID 33961781]; GXYLT1 (BioGRID) [PMID 33961781]; IL5RA (BioGRID) [PMID 33961781]; KLK15 (BioGRID) [PMID 33961781]; LMNA (IntAct/BioGRID) [PMID 30021884]; LY86 (BioGRID) [PMID 33961781]; NCR3 (BioGRID) [PMID 33961781]; OIT3 (BioGRID) [PMID 33961781]; PRG2 (BioGRID) [PMID 33961781]; ST8SIA5 (BioGRID) [PMID 33961781]; TM2D3 (BioGRID) [PMID 33961781]; VEGFB (BioGRID) [PMID 33961781]; WNT7A (BioGRID) [PMID 33961781].